heart contraction
Sus scrofa, Gene Ontology annotations

The multicellular organismal process in which the heart decreases in volume in a characteristic way to propel blood through the body.

Identifier: GO:0060047
Synonyms: heart beating
Parent terms: is a heart process; part of blood circulation
Child terms with annotated genes: cardiac muscle contraction (30)
Aspect: biological process
Evidence codes: IBA biological aspect of ancestor; IEA electronic annotation; ISS sequence or structural similarity

Genes annotated directly (2):
- SOD1 (superoxide dismutase 1): involved in, IEA; ISS
- TRDN (triadin): involved in, IBA; IEA

Genes annotated directly: involved in, IBA (4):
SGCZ SGCD MYL7 RANGRF

Genes annotated directly: involved in, IEA (4):
GATA6 ACTC1 FGD4 TNNI3

Further genes annotated to more specific terms (29):
- ANK2 (ankyrin 2)
- ATP1B1 (ATPase Na+/K+ transporting subunit beta 1)
- CACNA1C (calcium voltage-gated channel subunit alpha1 C)
- CACNA2D1 (calcium voltage-gated channel auxiliary subunit alpha2delta 1)
- CASQ2 (calsequestrin 2)
- CDK5RAP1 (CDK5 regulatory subunit associated protein 1)
- CSRP3 (cysteine and glycine rich protein 3)
- GRK2 (G protein-coupled receptor kinase 2)
- KCNE1 (potassium voltage-gated channel subfamily E regulatory subunit 1)
- KCNE2 (potassium voltage-gated channel subfamily E regulatory subunit 2)
- KCNE4 (potassium voltage-gated channel subfamily E regulatory subunit 4)
- KCNE5 (potassium voltage-gated channel subfamily E regulatory subunit 5)
- KCNH2 (potassium voltage-gated channel subfamily H member 2)
- KCNJ2 (potassium inwardly rectifying channel subfamily J member 2)
- KCNJ5 (potassium inwardly rectifying channel subfamily J member 5)
- KCNJ8 (potassium inwardly rectifying channel subfamily J member 8)
- KCNQ1 (potassium voltage-gated channel subfamily Q member 1)
- MYH7 (myosin heavy chain 7)
- MYL3 (myosin light chain 3)
- MYL4 (myosin light chain 4)
- PKP2 (plakophilin 2)
- RYR2 (ryanodine receptor 2)
- SCN1B (sodium voltage-gated channel beta subunit 1)
- SCN2B (sodium voltage-gated channel beta subunit 2)
- SCN3B (sodium voltage-gated channel beta subunit 3)
- SCN4B (sodium voltage-gated channel beta subunit 4)
- TNNC1 (troponin C1, slow skeletal and cardiac type)
- TNNT2 (troponin T2, cardiac type)
- TPM1 (tropomyosin 1)
